advanced sleep phase syndrome
Homo sapiens, Alliance of Genome Resources disease annotations

A sleep disorder that involves an altered circadian rhythm resulting in falling asleep in early evening and awaking very early in the morning.

Identifier: DOID:0050628
Synonyms: circadian rhythm sleep disorders; disturbed nyctohemeral rhythm; disturbed nyctohemeral rhythms; familial advanced sleep-phase syndrome; non 24 hour sleep wake disorder; nonorganic sleep wake cycle disorders
Parent terms: is a autosomal dominant disease; is a sleep disorder; is a Dyssomnias; is a Chronobiology Disorders; is a Occupational Diseases
Child terms with annotated genes: advanced sleep phase syndrome 4 (1); advanced sleep phase syndrome 1 (1); advanced sleep phase syndrome 2 (1); advanced sleep phase syndrome 3 (1); delayed sleep phase syndrome (1)
Evidence codes: IAGP association of genotype and phenotype; IEA electronic annotation

Associated genes (8):
- AANAT (aralkylamine N-acetyltransferase): implicated, IAGP PMID:12736803
- CSNK1A1 (casein kinase 1 alpha 1): implicated via orthology, IEA based on HRR25 (Sce)
- CSNK1A1L (casein kinase 1 alpha 1 like): implicated via orthology, IEA based on HRR25 (Sce)
- CSNK1D (casein kinase 1 delta): implicated via orthology, IEA based on HRR25 (Sce)
- CSNK1E (casein kinase 1 epsilon): implicated via orthology, IEA based on HRR25 (Sce)
- PER2 (period circadian regulator 2): implicated, IAGP PMID:11232563
- PER3 (period circadian regulator 3): implicated, IAGP PMID:11306557
- TPTEP2-CSNK1E (TPTEP2-CSNK1E readthrough): implicated via orthology, IEA based on HRR25 (Sce)

Further genes annotated to more specific terms (2):
- CRY1 (cryptochrome circadian regulator 1)
- TIMELESS (timeless circadian regulator)
